microRNA set: NAGK
Species: Homo sapiens
Database: miEAA, miRTarBase mature

microRNAs (61):
hsa-miR-20b-5p, hsa-miR-6790-3p, hsa-miR-6825-5p, hsa-miR-6857-5p, hsa-miR-6741-3p, hsa-miR-4659a-3p, hsa-miR-6875-3p, hsa-miR-3175, hsa-miR-6778-3p, hsa-miR-504-3p, hsa-miR-4722-3p, hsa-miR-450a-2-3p, hsa-miR-3609, hsa-miR-6849-5p, hsa-miR-5590-3p, hsa-miR-939-5p, hsa-miR-6499-3p, hsa-miR-1261, hsa-miR-675-5p, hsa-miR-4796-3p, hsa-miR-122-5p, hsa-miR-93-5p, hsa-miR-4284, hsa-miR-4279, hsa-miR-6727-3p,
hsa-miR-4430, hsa-miR-3652, hsa-miR-4659b-3p, hsa-miR-17-5p, hsa-miR-6747-3p, hsa-miR-1304-3p, hsa-miR-1206, hsa-miR-519c-3p, hsa-miR-3681-5p, hsa-miR-1343-5p, hsa-miR-5698, hsa-miR-4729, hsa-miR-2355-5p, hsa-miR-26b-5p, hsa-miR-526b-3p, hsa-miR-519b-3p, hsa-miR-6890-3p, hsa-miR-106a-5p, hsa-miR-142-5p, hsa-miR-4638-5p, hsa-miR-2276-3p, hsa-miR-4466, hsa-miR-20a-5p, hsa-miR-519d-3p, hsa-miR-2110,
hsa-miR-519a-3p, hsa-miR-1976, hsa-miR-3135b, hsa-miR-143-5p, hsa-miR-106b-5p, hsa-miR-6763-5p, hsa-miR-376b-5p, hsa-miR-548ah-5p, hsa-miR-376c-5p, hsa-miR-3150a-3p, hsa-miR-6810-5p
